Organism: Mus musculus
Source: Enrichr library MGI Mammalian Phenotype Level 4 2024
Set type: genes associated with a phenotype
Resource: http://www.informatics.jax.org/

Genes (78):
Adgrf5, Asah1, Asl, Atm, B3gnt6, Bach2, Bcl3, Bcs1l, C1qtnf7, C4a, Cd200, Cd59a, Cd82, Cnn2, Ccr4, Cyp19a1, Dck, Dnm2, Dock2, Dpp4, Ebi3, Hr, Ifih1, Ikzf1, Il18,
Il18bp, Il2rg, Inpp5d, Irf8, Jak3, Klf15, Lamp3, Lcn2, Lep, Lilrb4a, Litaf, Lmbr1l, Lsp1, Lyn, Mefv, Mfap2, Mir122, Mmp9, Mpz, Nfe2l2, Nfkbia, Nfkbib, Npc1, Ociad1, Pax5,
Pla2g15, Plat, Pld4, Ppt2, Prkdc, Prox1, Ptpn2, Ptpn6, Rad50, Rag1, Rag2, Relb, Runx1, Sftpd, Spp1, Sirt7, Slc29a3, Steap4, Stk4, Sumf1, Tg, Tgm2, Thbs4, Ticam1, Tnfaip3,
Tnip1, Tusc2, Usp21

Gene list: Increased Macrophage Cell Number MP:0005425
